# single-stranded 3'-5' DNA helicase activity

Organism: Nakaseomyces glabratus CBS 138
Source: Gene Ontology annotations
Aspect: molecular function
Evidence codes: IEA electronic annotation

Catalysis of the reaction: ATP + H2O = ADP + phosphate, in the presence of single-stranded DNA; drives the unwinding of the DNA helix in the direction 3' to 5'.

Genes annotated directly (3):
- CAGL0K02431g: contributes to, IEA
- CAGL0J06424g: contributes to, IEA
- CAGL0M05423g: contributes to, IEA

Identifier: GO:1990518
Parent terms: is a single-stranded DNA helicase activity; is a 3'-5' DNA helicase activity
